Organism: Caenorhabditis elegans
Source: WormEnrichr library GO Biological Process 2018
Set type: genes annotated to a Gene Ontology biological process

Genes (9):
gphr-2, clh-5, vha-5, gphr-1, vha-6, rbc-1, vha-16, vha-7, unc-32

Gene set: intracellular pH reduction (GO:0051452)
